Relations of Homo sapiens ZW10 in curated interaction databases, through Pathway Commons

ZW10 interacts with ACTB (BioGRID) [PMID 35271311]; ACTR1A (BioGRID) [PMID 26344197]; ACTR1B (BioGRID) [PMID 26344197]; APLNR (BioGRID) [PMID 33961781]; APP (BioGRID) [PMID 21832049]; ARHGAP24 (BioGRID) [PMID 36168627]; ATP2A1 (BioGRID) [PMID 34079125]; BAP1 (BioGRID) [PMID 35446349]; BECN1 (DIP) [PMID 24056303]; BET1 (BioGRID) [PMID 33961781]; BNIP1 (BioGRID) [PMID 33961781, 35271311]; BRF2 (IntAct) [PMID 17353931]; BSG (IntAct/BioGRID) [PMID 26186194, 28514442, 33961781]; BUB1 (IntAct) [PMID 15824131]; BUB1B (IntAct) [PMID 15824131]; C19orf25 (IntAct/BioGRID) [PMID 15824131, 33961781]; C3orf18 (BioGRID) [PMID 33961781]; CCNF (BioGRID) [PMID 36114006]; CD80 (BioGRID) [PMID 33961781]; CDC42 (BioGRID) [PMID 31871319]; CFTR (IntAct/BioGRID) [PMID 26618866, 36012204]; CHRM4 (IntAct/BioGRID) [PMID 28514442, 33961781]; CLASP1 (BioGRID) [PMID 22939629]; CMKLR1 (BioGRID) [PMID 33961781]; COMTD1 (BioGRID) [PMID 33961781].
ZW10 interacts with COPA (BioGRID) [PMID 35271311]; COPB2 (IntAct/DIP/BioGRID) [PMID 24056303, 35271311]; COPE (BioGRID) [PMID 35271311]; CYB5B (BioGRID) [PMID 33961781]; DCTN2 (HPRD) [PMID 9700164]; DDRGK1 (BioGRID) [PMID 32807901]; DERL1 (BioGRID) [PMID 34079125]; DGCR2 (BioGRID) [PMID 33961781]; DYNC1I1 (IntAct) [PMID 15824131]; EEF1AKMT3 (BioGRID) [PMID 33961781]; EEF1D (BioGRID) [PMID 22863883]; EFNA4 (BioGRID) [PMID 33961781]; EFNA5 (BioGRID) [PMID 33961781]; EGFR (BioGRID) [PMID 23956138]; ELOVL5 (BioGRID) [PMID 34079125]; EMD (BioGRID) [PMID 34079125]; EP300 (BioGRID) [PMID 33742100]; F2RL1 (BioGRID) [PMID 26186194, 33961781]; FAM234A (BioGRID) [PMID 33961781]; FN1 (IntAct/BioGRID) [PMID 19738201]; FPR1 (BioGRID) [PMID 33961781]; FZD10 (IntAct/BioGRID) [PMID 28514442, 33961781]; GOLT1B (BioGRID) [PMID 35271311]; GOSR1 (BioGRID) [PMID 35271311]; GPR17 (BioGRID) [PMID 33961781].
ZW10 interacts with GPR182 (BioGRID) [PMID 33961781]; GSTK1 (IntAct/BioGRID) [PMID 17353931]; HCST (BioGRID) [PMID 33961781]; HDLBP (BioGRID) [PMID 22939629]; HSD17B11 (BioGRID) [PMID 34079125]; HSPA4 (BioGRID) [PMID 26344197]; ILVBL (BioGRID) [PMID 33961781]; INSR (IntAct/BioGRID) [PMID 35384245]; KIR2DL4 (BioGRID) [PMID 33961781]; KNTC1 (IntAct/DIP/BioGRID/HPRD) [PMID 11146660, 15824131, 20462495, 20696768, 22939629, 26344197 and 1 more]; LARP7 (BioGRID) [PMID 29845934]; LDHD (IntAct/BioGRID) [PMID 26496610]; LMAN1 (BioGRID) [PMID 34079125]; LMBR1L (BioGRID) [PMID 31073040]; LMNA (BioGRID) [PMID 22863883]; LRRC59 (BioGRID) [PMID 34079125]; MAD1L1 (IntAct/BioGRID) [PMID 15824131]; MAD2L1 (BioGRID) [PMID 15824131]; MAPK10 (IntAct/BioGRID) [PMID 32707033]; MAPT (IntAct) [PMID 26402096]; MFSD4A (BioGRID) [PMID 33961781]; MKI67 (IntAct/BioGRID) [PMID 26949251]; MSH2 (BioGRID) [PMID 26344197]; NAPA (IntAct/BioGRID) [PMID 30833792, 33961781]; NBAS (IntAct/DIP) [PMID 19369418, 20462495, 24056303].
ZW10 interacts with NDC80 (IntAct/HPRD) [PMID 16732327]; NPTN (BioGRID) [PMID 33961781]; NTRK1 (BioGRID) [PMID 25921289]; NUP155 (BioGRID) [PMID 34079125]; OCIAD1 (BioGRID) [PMID 33961781]; OPRM1 (IntAct/BioGRID) [PMID 28514442, 33961781]; OTULINL (BioGRID) [PMID 31056421]; P2RY10 (BioGRID) [PMID 33961781]; PGRMC1 (BioGRID) [PMID 35271311]; PHLDA3 (IntAct/BioGRID) [PMID 17353931]; PIAS4 (BioGRID) [PMID 20696768]; PIK3C3 (DIP) [PMID 24056303]; PLEKHA4 (BioGRID) [PMID 31091453]; PSEN1 (IntAct/BioGRID) [PMID 25959826]; PSMD10 (BioGRID) [PMID 22863883]; PTF1A (BioGRID) [PMID 25355311]; PTP4A3 (IntAct) [PMID 17353931]; PTPN1 (BioGRID) [PMID 32877691]; PTPRN (BioGRID) [PMID 27432908]; PXN (BioGRID) [PMID 34079125]; RAB7A (BioGRID) [PMID 34432599]; RAB9A (BioGRID) [PMID 34079125]; RAC2 (BioGRID) [PMID 31871319]; REEP5 (BioGRID) [PMID 34079125]; RINT1 (IntAct/DIP/BioGRID/HPRD) [PMID 15029241, 15824131, 20462495, 24056303, 28514442, 33961781].
ZW10 interacts with ROCK2 (BioGRID) [PMID 22863883]; ROS1 (IntAct/BioGRID) [PMID 35384245]; RPN1 (BioGRID) [PMID 34079125]; S1PR4 (BioGRID) [PMID 33961781]; SCFD1 (BioGRID) [PMID 35271311]; SCFD2 (IntAct/BioGRID) [PMID 28514442, 33961781]; SCN2B (BioGRID) [PMID 26186194]; SEC22B (IntAct/BioGRID) [PMID 28514442, 33961781, 35271311]; SEC61B (BioGRID) [PMID 34079125]; SEC62 (BioGRID) [PMID 34079125]; SENP3 (BioGRID) [PMID 26511642]; SH3GLB1 (DIP) [PMID 24056303]; SIGLECL1 (BioGRID) [PMID 33961781]; SLC33A1 (IntAct/BioGRID) [PMID 26496610]; SNU13 (BioGRID) [PMID 22863883]; SSR1 (BioGRID) [PMID 34079125]; STIM1 (BioGRID) [PMID 34079125]; STIP1 (BioGRID) [PMID 33239621]; STOM (IntAct/BioGRID) [PMID 27173435]; STX16 (BioGRID) [PMID 35271311]; STX18 (IntAct/DIP/BioGRID) [PMID 15029241, 19369418, 24056303, 26186194, 28514442, 33961781 and 1 more]; STX3 (BioGRID) [PMID 35271311]; STX4 (BioGRID) [PMID 34079125]; TIPARP (BioGRID) [PMID 35439318]; TMEM41B (BioGRID) [PMID 30352685].
ZW10 interacts with TMPO (BioGRID) [PMID 34079125]; TMPRSS11B (BioGRID) [PMID 34709727]; TMT1A (BioGRID) [PMID 34079125]; TNK2 (IntAct/BioGRID) [PMID 32707033]; TRAF6 (BioGRID) [PMID 27507811]; TRAPPC11 (BioGRID) [PMID 35831314]; TRIM67 (BioGRID) [PMID 36215168]; TSC22D1 (IntAct) [PMID 17353931]; UGGT1 (BioGRID) [PMID 22939629]; ULK4 (IntAct/BioGRID) [PMID 32707033]; UNC93B1 (IntAct/BioGRID) [PMID 30833792]; USE1 (IntAct/BioGRID) [PMID 19369418, 26186194, 28514442, 33961781]; UVRAG (IntAct/DIP) [PMID 24056303]; VAMP4 (IntAct/BioGRID) [PMID 28514442, 33961781]; VAMP5 (IntAct/BioGRID) [PMID 30833792, 33961781]; VIPR2 (IntAct/BioGRID) [PMID 28514442, 33961781]; VIRMA (BioGRID) [PMID 29507755]; WASHC5 (BioGRID) [PMID 22863883]; XRCC3 (IntAct/BioGRID) [PMID 26496610]; ZRANB1 (BioGRID) [PMID 35944360]; ZWILCH (IntAct/DIP/BioGRID/HPRD) [PMID 12686595, 15824131, 20462495, 35831314]; ZWINT (IntAct/BioGRID/HPRD) [PMID 15485811, 15824131, 16732327].
ZW10 is in a complex with KNTC1 (IntAct/CORUM) [PMID 14681455, 15824131, 25849506, 28320825]; NBAS (IntAct) [PMID 14681455, 15029241, 20462495, 25364732]; PSMD8 (CORUM) [PMID 15029241]; RINT1 (IntAct/CORUM) [PMID 14681455, 15029241, 20462495, 25364732]; ZWILCH (IntAct/CORUM) [PMID 14681455, 15824131, 25849506, 28320825].